GO term: regulation of DNA recombination
Species: Bos taurus
Database: Gene Ontology annotations
Description: Any process that modulates the frequency, rate or extent of DNA recombination, a DNA metabolic process in which a new genotype is formed by reassortment of genes resulting in gene combinations different from those that were present in the parents.
Identifier: GO:0000018
Parent terms: is a regulation of DNA metabolic process
Regulates: regulates DNA recombination
Child terms with annotated genes: regulation of mitotic recombination (2); regulation of reciprocal meiotic recombination (4); regulation of double-strand break repair via homologous recombination (59); regulation of isotype switching (16); negative regulation of DNA recombination (37); positive regulation of DNA recombination (46); regulation of DNA recombination at telomere (2)
Aspect: biological process
Evidence codes: IEA electronic annotation

Genes annotated directly (1):
- RTEL1 (regulator of telomere elongation helicase 1): involved in, IEA

Further genes annotated to more specific terms (88):
A0AAA9SSU7 ABL1 ACTB ACTL6A ACTR2 BCL6 BLM C1QBP CGAS CHEK1 CREBBP CSNK2A1 ERCC6 FBH1 FIGNL1 FIRRM FUS G3X834 H1-0 H1-1 H1-10 H1-2 H1-3 H1-4 H1-7
H1-8 H1-9 HDGFL2 HELB HELQ HMCES IL4 ING3 KAT5 KLHL15 KMT5B KMT5C MAD2L2 MAGEF1 MBTD1 MRGBP MRNIP MSH2 MSH3 MSH6 OOEP PARP1 PARPBP PIAS4 PLK1
PMS2 POLQ PPP4C PPP4R2 PRDM9 RAD50 RAD51 RAD51AP1 RADX RIF1 RNF126 RNF8 RUVBL1 RUVBL2 SETD2 SHLD1 SHLD3 SIRT6 SKP2 SLC15A4 SUPT6H TERF2 TERF2IP TEX15 TFRC
TGFB1 TIMELESS TNFSF13 TP53BP1 UBQLN4 UCHL3 VPS72 WAS WDR48 WRAP53 YEATS4 ZCWPW1 ZNF365
